# Charcot-Marie-Tooth disease type 2R

Organism: Drosophila melanogaster
Source: Alliance of Genome Resources disease annotations
Evidence codes: IEA electronic annotation

A Charcot-Marie-Tooth disease type 2 that has material basis in homozygous or compound heterozygous mutation in the TRIM2 gene on chromosome 4q.

Associated genes (1):
- tn (thin): implicated via orthology, IEA based on TRIM2 (Hsa)

Identifier: DOID:0110161
Synonyms: CHARCOT-MARIE-TOOTH DISEASE, AXONAL, AUTOSOMAL RECESSIVE, TYPE 2R; Charcot-Marie-Tooth disease, axonal, type 2R; CHARCOT-MARIE-TOOTH NEUROPATHY, AXONAL, TYPE 2R; Charcot-Marie-Tooth neuropathy, type 2R; CMT2R
Parent terms: is a Charcot-Marie-Tooth disease type 2; is a autosomal recessive disease
